# inflammatory bowel disease 1

Organism: Danio rerio
Source: Alliance of Genome Resources disease annotations
Evidence codes: IEA electronic annotation

An inflammatory bowel disease that has material basis in mutations in the NOD2 gene on chromosome 16q12.1.

Associated genes (1):
- nod2 (nucleotide-binding oligomerization domain containing 2): implicated via orthology, IEA based on Nod2 (Mmu)

Identifier: DOID:0110892
Synonyms: IBD1
Parent terms: is a monogenic disease; is a inflammatory bowel disease
